Organism: Canis lupus familiaris
Source: Gene Ontology annotations
Aspect: biological process
Evidence codes: IEA electronic annotation

Genes annotated directly (1):
- SLC16A10 (solute carrier family 16 member 10): involved in, IEA

Further genes annotated to more specific terms (11):
- ACE2 (angiotensin converting enzyme 2)
- SLC15A4 (solute carrier family 15 member 4)
- SLC36A4 (solute carrier family 36 member 4)
- SLC38A3 (solute carrier family 38 member 3)
- SLC38A5 (solute carrier family 38 member 5)
- SLC3A2 (solute carrier family 3 member 2)
- SLC66A1 (solute carrier family 66 member 1)
- SLC7A1 (solute carrier family 7 member 1)
- SLC7A5 (solute carrier family 7 member 5)
- SLC7A8 (solute carrier family 7 member 8)
- SLCO3A1 (solute carrier organic anion transporter family member 3A1)

GO term: aromatic amino acid transport
The directed movement of aromatic amino acids, amino acids with aromatic ring, into, out of or within a cell, or between cells, by means of some agent such as a transporter or pore.
Identifier: GO:0015801
Parent terms: is a carboxylic acid transport; is a nitrogen compound transport
Child terms with annotated genes: tryptophan transport (7); tyrosine transport (4); L-histidine transmembrane transport (5); L-histidine transport (2)
